# Abulia

Organism: Homo sapiens
Source: Human Phenotype Ontology gene annotations

Abulia is characterized by difficulty in initiating and sustaining spontaneous movements; the person often appears frozen but will move hesitantly on request. There are frequently substantial reductions in emotional responsiveness, spontaneous speech, and social interaction. The individual appears to be content to remain still and inactive with minimal movement, but moves or reacts hesitantly in response to interactions.

Genes with this phenotype in their diseases (10):
- CHMP2B (charged multivesicular body protein 2B): Semantic dementia (ORPHA:100069, frequent); Behavioral variant of frontotemporal dementia (ORPHA:275864, occasional)
- GRN (granulin precursor): Semantic dementia (ORPHA:100069, frequent); Behavioral variant of frontotemporal dementia (ORPHA:275864, occasional)
- HTRA1 (HtrA serine peptidase 1): Cerebral autosomal recessive arteriopathy-subcortical infarcts-leukoencephalopathy (ORPHA:199354, occasional)
- MAPT (microtubule associated protein tau): Semantic dementia (ORPHA:100069, frequent); Behavioral variant of frontotemporal dementia (ORPHA:275864, occasional)
- NOTCH3 (notch receptor 3): cerebral arteriopathy, autosomal dominant, with subcortical infarcts and leukoencephalopathy, type 1 (OMIM:125310, 1/1)
- PSEN1 (presenilin 1): Semantic dementia (ORPHA:100069, frequent); Behavioral variant of frontotemporal dementia (ORPHA:275864, occasional)
- SQSTM1 (sequestosome 1): Behavioral variant of frontotemporal dementia (ORPHA:275864, occasional)
- TMEM106B (transmembrane protein 106B): Semantic dementia (ORPHA:100069, frequent); Behavioral variant of frontotemporal dementia (ORPHA:275864, occasional)
- TREM2 (triggering receptor expressed on myeloid cells 2): Semantic dementia (ORPHA:100069, frequent); Behavioral variant of frontotemporal dementia (ORPHA:275864, occasional)
- VCP (valosin containing protein): Behavioral variant of frontotemporal dementia (ORPHA:275864, occasional)

Identifier: HP:0012671
Synonyms: Aboulia
Parent terms: is a Abnormal diminished volition
